Compound: BMS-986260
Species: Homo sapiens
Database: Probes & Drugs

Targets (7):
- PDE4D (phosphodiesterase 4D): biochemical pActivity 4.96
- TGFBR1 (transforming growth factor beta receptor 1): inhibitor; biochemical pActivity 8.8; cellular pActivity 7.3
- PDE4B (phosphodiesterase 4B): biochemical pActivity 4.96
- PDE4C (phosphodiesterase 4C): biochemical pActivity 4.96
- PDE4A (phosphodiesterase 4A): biochemical pActivity 4.96
- ACVR1 (activin A receptor type 1): inhibitor; biochemical pActivity 7.15
- ACVR1B (activin A receptor type 1B): inhibitor; biochemical pActivity 7.48
